Cell type: T cells, Breast
Species: Mus musculus
Database: singleCellBase
Subtypes: T follicular helper cells (T fh); Cytotoxic T cells
Papers: B Cells and T Follicular Helper Cells Mediate Response to Checkpoint Inhibitors in High Mutation Burden Mouse Models of Breast Cancer | Multiplexed activation of endogenous genes by CRISPRa elicits potent anti-tumor immunity | Transcriptomic Features of T Cell-Barren Tumors Are Conserved Across Diverse Tumor Types
Tissue: Breast

Markers, PMID 31730857 (5):
Pdcd1, Cxcr5, Maf, Cd40lg, Il21

Markers, PMID 31730857 (5):
Ctla4, Eomes, Havcr2, Lag3, Pdcd1

Markers, PMID 31611701 (5):
Cd4, Gzmb, Cd8a, Il7r, Cd3e

Markers, PMID 32117236 (4):
- Cd28 (CD28 antigen)
- Cd3e (CD3 antigen, epsilon polypeptide)
- Cd8a (CD8 subunit alpha)
- Pdcd1 (programmed cell death 1)
